Cplx1
Mus musculus, miEAA, miRTarBase mature

microRNAs (5):
mmu-miR-124-3p, mmu-miR-324-3p, mmu-miR-7a-1-3p, mmu-miR-7a-2-3p, mmu-miR-7b-5p
